GO term: negative regulation of RIG-I signaling pathway
Species: Sus scrofa
Database: Gene Ontology annotations
Description: Any process that stops, prevents, or reduces the frequency, rate or extent of the RIG-I signaling pathway.
Identifier: GO:0039536
Synonyms: negative regulation of DDX58 signaling pathway; negative regulation of retinoic acid inducible gene I signaling pathway; negative regulation of RIG-I signalling pathway
Parent terms: is a negative regulation of cytoplasmic pattern recognition receptor signaling pathway; is a regulation of RIG-I signaling pathway
Regulates: negatively regulates RIG-I signaling pathway
Aspect: biological process
Evidence codes: IBA biological aspect of ancestor; IEA electronic annotation

Genes annotated directly (5):
- DHX58 (DExH-box helicase 58): involved in, IBA; IEA
- GPATCH3 (G-patch domain containing 3): involved in, IEA; IBA
- NPLOC4 (NPL4 homolog, ubiquitin recognition factor): involved in, IEA
- RNF125 (ring finger protein 125): involved in, IEA
- SEC14L1 (SEC14 like lipid binding 1): involved in, IBA; IEA
